regulation of autophagosome size
Canis lupus familiaris, Gene Ontology annotations

Any process that modulates the size of the autophagosome.

Identifier: GO:0016243
Synonyms: regulation of autophagic vacuole size
Parent terms: is a regulation of cellular component size; is a autophagosome organization
Aspect: biological process
Evidence codes: IBA biological aspect of ancestor; IEA electronic annotation

Genes annotated directly (3):
- DNAJC16 (DnaJ heat shock protein family (Hsp40) member C16): involved in, IEA
- ATP13A2 (ATPase cation transporting 13A2): involved in, IBA; IEA
- CLN3 (CLN3 lysosomal/endosomal transmembrane protein, battenin): involved in, IEA
